# X-linked sideroblastic anemia and spinocerebellar ataxia ORPHA:2802

Organism: Homo sapiens
Source: Enrichr library Orphanet Augmented 2021
Set type: genes associated with a disease
Resource: http://www.orphadata.org/

Genes (101):
- ABCB7 (ATP binding cassette subfamily B member 7)
- ABCE1 (ATP binding cassette subfamily E member 1)
- ABRAXAS2 (abraxas 2, BRISC complex subunit)
- ADSL (adenylosuccinate lyase)
- AIMP1 (aminoacyl tRNA synthetase complex interacting multifunctional protein 1)
- BORA (BORA aurora kinase A activator)
- CCDC43 (coiled-coil domain containing 43)
- CCT8 (chaperonin containing TCP1 subunit 8)
- CDC23 (cell division cycle 23)
- CEBPZ (CCAAT enhancer binding protein zeta)
- CHCHD3 (coiled-coil-helix-coiled-coil-helix domain containing 3)
- CLNS1A (chloride nucleotide-sensitive channel 1A)
- COIL (coilin)
- COPS3 (COP9 signalosome subunit 3)
- COX10 (cytochrome c oxidase assembly factor heme A:farnesyltransferase COX10)
- CPSF3 (cleavage and polyadenylation specific factor 3)
- DARS1 (aspartyl-tRNA synthetase 1)
- DARS2 (aspartyl-tRNA synthetase 2, mitochondrial)
- DDX50 (DExD-box helicase 50)
- DLD (dihydrolipoamide dehydrogenase)
- DRG1 (developmentally regulated GTP binding protein 1)
- EFL1 (elongation factor like GTPase 1)
- EIF2A (eukaryotic translation initiation factor 2A)
- EIF2S3 (eukaryotic translation initiation factor 2 subunit gamma)
- EIF3E (eukaryotic translation initiation factor 3 subunit E)
- EIF3H (eukaryotic translation initiation factor 3 subunit H)
- EIF3M (eukaryotic translation initiation factor 3 subunit M)
- EPRS1 (glutamyl-prolyl-tRNA synthetase 1)
- EXOSC9 (exosome component 9)
- FASTKD1 (FASTK mitochondrial RNA regulator 1)
- FASTKD2 (FASTK mitochondrial RNA regulator 2)
- FASTKD3 (FASTK mitochondrial RNA regulator 3)
- FH (fumarate hydratase)
- GLMN (glomulin)
- GNPAT (glyceronephosphate O-acyltransferase)
- GPN1 (GPN-loop GTPase 1)
- GTF3C3 (general transcription factor IIIC subunit 3)
- HACL1 (2-hydroxyacyl-CoA lyase 1)
- IMMT (inner membrane mitochondrial protein)
- INTS13 (integrator complex subunit 13)
- IQCB1 (IQ motif containing B1)
- KARS1 (lysyl-tRNA synthetase 1)
- KATNA1 (katanin catalytic subunit A1)
- LRRC40 (leucine rich repeat containing 40)
- LTV1 (LTV1 ribosome biogenesis factor)
- MAK16 (MAK16 homolog)
- METAP2 (methionyl aminopeptidase 2)
- MRPL1 (mitochondrial ribosomal protein L1)
- MRPL39 (mitochondrial ribosomal protein L39)
- MRPL45 (mitochondrial ribosomal protein L45)
- MRPL47 (mitochondrial ribosomal protein L47)
- MRPS27 (mitochondrial ribosomal protein S27)
- MRPS31 (mitochondrial ribosomal protein S31)
- MRPS35 (mitochondrial ribosomal protein S35)
- MRPS9 (mitochondrial ribosomal protein S9)
- MTIF2 (mitochondrial translational initiation factor 2)
- MTREX (Mtr4 exosome RNA helicase)
- NARS2 (asparaginyl-tRNA synthetase 2, mitochondrial)
- NDC1 (NDC1 transmembrane nucleoporin)
- NIF3L1 (NGG1 interacting factor 3 like 1)
- NOAZFP (nucleolar atypical zinc finger)
- NOC3L (NOC3 like DNA replication regulator)
- NOL11 (nucleolar protein 11)
- NPM1 (nucleophosmin 1)
- NUP54 (nucleoporin 54)
- NUP88 (nucleoporin 88)
- PDHA1 (pyruvate dehydrogenase E1 subunit alpha 1)
- PLRG1 (pleiotropic regulator 1)
- PMPCB (peptidase, mitochondrial processing subunit beta)
- POLR1F (RNA polymerase I subunit F)
- POLR2B (RNA polymerase II subunit B)
- POT1 (protection of telomeres 1)
- PRIM1 (DNA primase subunit 1)
- PRPF40A (pre-mRNA processing factor 40A)
- PUS3 (pseudouridine synthase 3)
- RBMX (RNA binding motif protein X-linked)
- RIOK1 (RIO kinase 1)
- RIOK2 (RIO kinase 2)
- RPF1 (ribosome production factor 1 homolog)
- RTN4IP1 (reticulon 4 interacting protein 1)
- SAAL1 (serum amyloid A like 1)
- SF3A3 (splicing factor 3a subunit 3)
- SHLD2 (shieldin complex subunit 2)
- SRP72 (signal recognition particle 72)
- TFAM (transcription factor A, mitochondrial)
- TFB1M (transcription factor B1, mitochondrial)
- TGDS (TDP-glucose 4,6-dehydratase)
- TMA16 (translation machinery associated 16 homolog)
- TNPO3 (transportin 3)
- TRMT10C (tRNA methyltransferase 10C, mitochondrial RNase P subunit)
- TTC27 (tetratricopeptide repeat domain 27)
- VRK1 (VRK serine/threonine kinase 1)
- WARS2 (tryptophanyl tRNA synthetase 2, mitochondrial)
- WDR36 (WD repeat domain 36)
- WDR43 (WD repeat domain 43)
- WDR75 (WD repeat domain 75)
- XRN2 (5'-3' exoribonuclease 2)
- YARS2 (tyrosyl-tRNA synthetase 2)
- YEATS4 (YEATS domain containing 4)
- ZUP1 (zinc finger containing ubiquitin peptidase 1)
- ZW10 (zw10 kinetochore protein)
